TMF1
Homo sapiens, Harmonizome dataset Pathway Commons Protein-Protein Interactions

TATA element modulatory factor 1.  (NCBI Entrez Gene Database, 7110)

Link: http://www.ncbi.nlm.nih.gov/gene/7110
Set type: interacting protein
Association: protein-protein associations from low-throughput or high-throughput protein-protein interaction data
Measurement: association by data aggregation

Genes (37):
- UBC (ubiquitin C)
- TAF1 (TATA-box binding protein associated factor 1)
- PLK1 (polo like kinase 1)
- ITSN2 (intersectin 2)
- FABP3 (fatty acid binding protein 3)
- GTF3C3 (general transcription factor IIIC subunit 3)
- OSBPL6 (oxysterol binding protein like 6)
- DCTPP1 (dCTP pyrophosphatase 1)
- NRF1 (nuclear respiratory factor 1)
- ANKRD28 (ankyrin repeat domain 28)
- PTHLH (parathyroid hormone like hormone)
- RGPD4 (RANBP2 like and GRIP domain containing 4)
- PPP6R2 (protein phosphatase 6 regulatory subunit 2)
- WDCP (WD repeat and coiled coil containing)
- AR (androgen receptor)
- ANKRD44 (ankyrin repeat domain 44)
- BORA (BORA aurora kinase A activator)
- LPL (lipoprotein lipase)
- MAX (MYC associated transcriptional regulator X)
- ONECUT1 (one cut homeobox 1)
- BICD2 (BICD cargo adaptor 2)
- ANKRD52 (ankyrin repeat domain 52)
- NR3C1 (nuclear receptor subfamily 3 group C member 1)
- BICD1 (BICD cargo adaptor 1)
- SMARCA2 (SWI/SNF related BAF chromatin remodeling complex subunit ATPase 2)
- GFI1B (growth factor independent 1B transcriptional repressor)
- BTN1A1 (butyrophilin subfamily 1 member A1)
- KAT2B (lysine acetyltransferase 2B)
- CEP97 (centrosomal protein 97)
- HNF4A (hepatocyte nuclear factor 4 alpha)
- SPAG9 (sperm associated antigen 9)
- SRPX (sushi repeat containing protein X-linked)
- SMARCA4 (SWI/SNF related BAF chromatin remodeling complex subunit ATPase 4)
- MYC (MYC proto-oncogene, bHLH transcription factor)
- RAB6A (RAB6A, member RAS oncogene family)
- FER (FER tyrosine kinase)
- SLX4IP (SLX4 interacting protein)
